# Lymph Node-neutrophil

Organism: Homo sapiens
Source: Enrichr library Tabula Sapiens
Set type: marker genes of a cell type
Resource: https://tabula-sapiens-portal.ds.czbiohub.org/

Genes (99):
FTH1 MT-ND5 PLAUR OAZ1 MT-CO1 TSPO IFITM1 CYBA CXCL8 MT-CO3 MT-ND2 SRGN IFITM2 PPP1R15A SERPINA1 MT-CYB ALOX5AP CST7 PLEK MYL6 H3-3B NAMPT SORL1 PTPRC MNDA
LITAF BTG1 MCL1 IL1RN CD63 FPR1 FOS BCL2A1 S100A6 IL1B FTL ITM2B TPT1 NFKBIA LAPTM5 CEBPD RGS2 S100A4 SAMSN1 ATP5F1E MXD1 TXNIP EGR1 IL1R2 HLA-C
SOD2 NIBAN1 PNRC1 MYL12A SLC2A3 FKBP5 IFITM3 TNFAIP3 IVNS1ABP TYROBP S100A11 GCA MT-ATP6 RNF149 IER2 ZFP36 HLA-B EIF1 CD55 BTG2 S100A12 S100A9 CEBPB FCER1G G0S2
FYB1 CXCR2 TMSB4X S100A8 MT-CO2 MT-ND3 S100P AQP9 FCGR2A RIPOR2 H3-3A BASP1 NFKBIZ ARPC3 MT-ND1 SLC25A37 VIM B2M SDCBP IER3 HLA-E HLA-A CSF3R MT-ND4
